# detection of muscle stretch

Organism: Gallus gallus
Source: Gene Ontology annotations
Aspect: biological process
Evidence codes: IBA biological aspect of ancestor; IEA electronic annotation

The series of events by which a muscle stretch stimulus is received by a cell and converted into a molecular signal.

Genes annotated directly (3):
- CSRP3 (cysteine and glycine rich protein 3): involved in, IEA
- CAV3 (caveolin 3): involved in, IEA
- TCAP (titin-cap): involved in, IBA; IEA

Identifier: GO:0035995
Parent terms: is a response to muscle stretch; is a detection of mechanical stimulus
